# PMC7797946-mmc3.xlsx-Rat Mouse Human Spc-Spc Rat Mouse Human Up 2-3 Enriched

Organism: Homo sapiens
Source: Enrichr library Rummagene signatures
Set type: gene sets mined from supplementary tables of open-access papers
Resource: https://rummagene.com/

Labelled up (80):
- PCBP3 (poly(rC) binding protein 3)
- MBD1 (methyl-CpG binding domain protein 1)
- SYNGR4 (synaptogyrin 4)
- MEIOB (meiosis specific with OB-fold)
- TCEANC2 (transcription elongation factor A N-terminal and central domain containing 2)
- CCNE2 (cyclin E2)
- MYT1L (myelin transcription factor 1 like)
- UBE2T (ubiquitin conjugating enzyme E2 T)
- POMT1 (protein O-mannosyltransferase 1)
- PHYHIPL (phytanoyl-CoA 2-hydroxylase interacting protein like)
- IQCH (IQ motif containing H)
- MTMR9 (myotubularin related protein 9)
- LRRC36 (leucine rich repeat containing 36)
- EFCAB7 (EF-hand calcium binding domain 7)
- PPIP5K2 (diphosphoinositol pentakisphosphate kinase 2)
- NPRL3 (NPR3 like, GATOR1 complex subunit)
- EHBP1 (EH domain binding protein 1)
- HMGB2 (high mobility group box 2)
- ATP6V1D (ATPase H+ transporting V1 subunit D)
- SPESP1 (sperm equatorial segment protein 1)
- CNTD1 (cyclin N-terminal domain containing 1)
- STOM (stomatin)
- RCOR3 (REST corepressor 3)
- MYBL1 (MYB proto-oncogene like 1)
- CDKN2C (cyclin dependent kinase inhibitor 2C)
- BBS4 (Bardet-Biedl syndrome 4)
- PEX3 (peroxisomal biogenesis factor 3)
- PSMC3IP (PSMC3 interacting protein)
- CNTLN (centlein)
- MTFR1 (mitochondrial fission regulator 1)
- ABCA5 (ATP binding cassette subfamily A member 5)
- MCMDC2 (minichromosome maintenance domain containing 2)
- SRP14 (signal recognition particle 14)
- PKMYT1 (protein kinase, membrane associated tyrosine/threonine 1)
- BBS7 (Bardet-Biedl syndrome 7)
- TMEM38B (transmembrane protein 38B)
- STK25 (serine/threonine kinase 25)
- MSH4 (mutS homolog 4)
- TRAFD1 (TRAF-type zinc finger domain containing 1)
- TCTN1 (tectonic family member 1)
- UFL1 (UFM1 specific ligase 1)
- IFT57 (intraflagellar transport 57)
- PSMA8 (proteasome 20S subunit alpha 8)
- PJA2 (praja ring finger ubiquitin ligase 2)
- TIPRL (TOR signaling pathway regulator)
- HOOK2 (hook microtubule tethering protein 2)
- PIGK (phosphatidylinositol glycan anchor biosynthesis class K)
- SYCP3 (synaptonemal complex protein 3)
- TMF1 (TATA element modulatory factor 1)
- SDF2L1 (stromal cell derived factor 2 like 1)
- AAMDC (adipogenesis associated Mth938 domain containing)
- ACSS2 (acyl-CoA synthetase short chain family member 2)
- CPT2 (carnitine palmitoyltransferase 2)
- SDR39U1 (short chain dehydrogenase/reductase family 39U member 1)
- OAZ2 (ornithine decarboxylase antizyme 2)
- SUCO (SUN domain containing ossification factor)
- RNF32 (ring finger protein 32)
- DAAM1 (dishevelled associated activator of morphogenesis 1)
- SYCP2 (synaptonemal complex protein 2)
- IFT20 (intraflagellar transport 20)
- ACTR10 (actin related protein 10)
- ATXN2L (ataxin 2 like)
- DMRTC2 (DMRT like family C2)
- DYNLT2B (dynein light chain Tctex-type 2B)
- CCNC (cyclin C)
- IQCB1 (IQ motif containing B1)
- KLHL7 (kelch like family member 7)
- CCAR1 (cell division cycle and apoptosis regulator 1)
- EIF2S2 (eukaryotic translation initiation factor 2 subunit beta)
- SPO11 (SPO11 initiator of meiotic double strand breaks)
- AQP11 (aquaporin 11)
- SDCCAG8 (SHH signaling and ciliogenesis regulator SDCCAG8)
- SYCE1 (synaptonemal complex central element protein 1)
- CATSPER2 (cation channel sperm associated 2)
- TRMT10A (tRNA methyltransferase 10A)
- TMEM80 (transmembrane protein 80)
- PCM1 (pericentriolar material 1)
- STAG3 (STAG3 cohesin complex component)
- KCTD19 (potassium channel tetramerization domain containing 19)
- LZIC (leucine zipper and CTNNBIP1 domain containing)

Study: PMC7797946
